Organism: Danio rerio
Source: FishEnrichr library GO Biological Process 2018
Set type: genes annotated to a Gene Ontology biological process

Genes (21):
ccl19a ccl19b ccl20a ccl20b ccl25a ccl25b ccl32a ccl34b ccl35 ccl36 ccl38 ccl38a ccl39.6 ccl44 chuk cxcl32b inpp5ka inpp5kb LOC100002392 LOC101884623 xcl32a

Gene set: response to tumor necrosis factor (GO:0034612)
